# severe combined immunodeficiency

Organism: Homo sapiens
Source: Harmonizome dataset DISEASES Curated Gene-Disease Association Evidence Scores
Set type: disease
Association: gene-disease associations by integrating evidence from manual literature curation
Measurement: association by literature curation

A combined T cell and B cell immunodeficiency that is caused by a defect in several genes encoding for B and T lymphocytes resulting in individuals with non-functional immune systems. (Human Disease Ontology, DOID_627)

Genes (13):
- ADA (adenosine deaminase)
- CD3D (CD3 delta subunit of T-cell receptor complex)
- CIITA (class II major histocompatibility complex transactivator)
- IKBKB (inhibitor of nuclear factor kappa B kinase subunit beta)
- IL2RG (interleukin 2 receptor subunit gamma)
- IL7R (interleukin 7 receptor)
- JAK3 (Janus kinase 3)
- PTPRC (protein tyrosine phosphatase receptor type C)
- RAG1 (recombination activating 1)
- RAG2 (recombination activating 2)
- RFX5 (regulatory factor X5)
- RFXANK (regulatory factor X associated ankyrin containing protein)
- ZAP70 (zeta chain of T cell receptor associated protein kinase 70)
